GO term: potassium ion homeostasis
Species: Gallus gallus
Database: Gene Ontology annotations
Description: Any process involved in the maintenance of an internal steady state of potassium ions within an organism or cell.
Identifier: GO:0055075
Parent terms: is a monoatomic cation homeostasis; is a inorganic ion homeostasis
Child terms with annotated genes: intracellular potassium ion homeostasis (10)
Aspect: biological process
Evidence codes: IEA electronic annotation

Genes annotated directly (3):
- WNK1 (WNK lysine deficient protein kinase 1): involved in, IEA
- KCNQ1 (potassium voltage-gated channel subfamily Q member 1): involved in, IEA
- KCNH2 (potassium voltage-gated channel subfamily H member 2): involved in, IEA

Further genes annotated to more specific terms (10):
ATP12A, ATP1A1, ATP1A2, ATP1A3, ATP1B1, ATP1B3, KCNJ13, KCNMA1, KCTD7, YWHAE
